# response to nitric oxide

Organism: Escherichia coli K-12
Source: Gene Ontology annotations
Aspect: biological process
Evidence codes: IEP expression pattern

Any process that results in a change in state or activity of a cell or an organism (in terms of movement, secretion, enzyme production, gene expression, etc.) as a result of a nitric oxide stimulus.

Genes annotated directly (2):
- norV (anaerobic nitric oxide reductase flavorubredoxin): acts upstream of or within, IEP PMID:12529359
- fnr (DNA-binding transcriptional dual regulator FNR): acts upstream of or within, IEP PMID:20714851

Further genes annotated to more specific terms (1):
- norW (NADH:flavorubredoxin reductase)

Identifier: GO:0071731
Parent terms: is a response to nitrogen compound; is a response to oxygen-containing compound
Child terms with annotated genes: cellular response to nitric oxide (1)
